SF3A2
Homo sapiens, Harmonizome dataset Pathway Commons Protein-Protein Interactions

splicing factor 3a, subunit 2, 66kDa. This gene encodes subunit 2 of the splicing factor 3a protein complex. The splicing factor 3a heterotrimer includes subunits 1, 2 and 3 and is necessary for the in vitro conversion of 15S U2 snRNP into an active 17S particle that performs pre-mRNA splicing. Subunit 2 interacts with subunit 1 through its amino-terminus while the single zinc finger domain of subunit 2 plays a role in its binding to the 15S U2 snRNP. Subunit 2 may also function independently of its RNA splicing function as a microtubule-binding protein. [provided by RefSeq, Jul 2008] (NCBI Entrez Gene Database, 8175)

Link: http://www.ncbi.nlm.nih.gov/gene/8175
Set type: interacting protein
Association: protein-protein associations from low-throughput or high-throughput protein-protein interaction data
Measurement: association by data aggregation

Genes (886):
ABCF1, ABCF3, ACIN1, ACLY, ACTB, ACTL6A, ACTR1A, ACTR2, ADAR, ADCY5, ADNP, AFG2A, AGGF1, AHNAK, AIMP1, AIMP2, AKAP8, ALYREF, ANAPC1, ANAPC2, ANAPC7, ANLN, ANXA11, ANXA2, ANXA7,
AP1B1, APBB1, API5, ARCN1, ARFIP1, ARGLU1, ARHGEF1, ARHGEF2, ARID1A, ARMC8, ATAD3A, ATE1, ATP5F1C, ATP5PB, AUH, AURKB, BAZ1A, BCAS2, BCLAF1, BID, BRD2, BRD4, BRD7, BRD8, BTAF1,
BUB1, BUB1B, BUB3, BUD23, BUD31, BZW1, C11orf58, C19orf53, C1QBP, CAPG, CAPRIN1, CAPZA1, CARD10, CAVIN1, CCAR1, CCDC88C, CCDC97, CCNB1, CCT2, CCT3, CCT4, CCT5, CCT6A, CCT7, CCT8,
CD2BP2, CDC16, CDC20, CDC23, CDC27, CDC42, CDC5L, CDC73, CDK1, CDK9, CDKN2AIP, CELF1, CHCHD1, CHD1L, CHD8, CHEK1, CHERP, CHM, CIRBP, CKAP4, CKAP5, CLASP1, CLINT1, CNOT1, CNOT10,
CNOT12, CNOT3, COL17A1, COLGALT1, COPA, COPB1, COPB2, COPG1, COPG2, COPS5, COPS6, COPS8, CORO1C, CPSF2, CPSF3, CPSF6, CPSF7, CPT1A, CRTAP, CRYBG1, CS, CSDE1, CSE1L, CSTF2, CSTF3,
CTNNA1, CTNNBL1, CTNND1, CUL1, CUL3, CWC15, DAP3, DARS1, DARS2, DAZAP1, DCTN2, DDB1, DDX1, DDX17, DDX18, DDX19A, DDX19B, DDX21, DDX23, DDX39A, DDX39B, DDX3X, DDX3Y, DDX41, DDX42,
DDX46, DDX47, DDX5, DDX50, DDX54, DDX6, DEPDC7, DHX15, DHX16, DHX36, DHX9, DIAPH1, DIDO1, DIS3, DLST, DMAP1, DNAJA1, DNAJC8, DNM1L, DNM2, DOCK5, DOCK8, DRG1, DSP, DTYMK,
DYNC1H1, DYNC1LI1, DYNC1LI2, ECT2, EDC4, EEF1A1, EEF1B2, EEF1E1, EFTUD2, EHD1, EHD4, EHHADH, EHMT1, EIF2B4, EIF2D, EIF2S3, EIF3A, EIF3B, EIF3C, EIF3D, EIF3E, EIF3F, EIF3G, EIF3H, EIF3I,
EIF3K, EIF3L, EIF3M, EIF4A1, EIF4A2, EIF4A3, EIF4B, EIF4G1, EIF4G2, EIF4H, EIF5B, ELAVL1, ELF2, ELP1, EMG1, ENAH, EPB41L3, EPPK1, EPRS1, EPS8L2, ERAL1, ERCC1, ERCC6L, ERH, ETF1,
ETV6, EWSR1, EXOC2, EXOC4, EXOC5, EXOC7, EXOSC10, EXOSC4, EXOSC5, FAF1, FANCD2, FANCI, FARS2, FASN, FASTKD2, FBL, FEN1, FERMT1, FGFBP1, FHOD1, FLNA, FMR1, FUBP1, FUBP3, FUS,
FXR1, G3BP1, G3BP2, GAPDH, GAS7, GATAD2A, GCFC2, GCN1, GEMIN4, GEMIN5, GEMIN6, GMPS, GNAS, GNB3, GOLGB1, GPATCH11, GPS2, GSDME, GTF2I, GTF3C2, GTF3C5, GTPBP1, GTPBP10, GULP1, GVINP1,
H1-10, H1-2, H1-4, H1-5, HAUS7, HBS1L, HDAC1, HDAC2, HDLBP, HECW2, HELLS, HIC2, HIP1R, HIRA, HLTF, HMG20B, HNRNPA0, HNRNPA1, HNRNPA2B1, HNRNPA3, HNRNPAB, HNRNPC, HNRNPD, HNRNPDL, HNRNPF,
HNRNPH1, HNRNPH2, HNRNPH3, HNRNPK, HNRNPL, HNRNPLL, HNRNPM, HNRNPR, HNRNPU, HNRNPUL1, HNRNPUL2, HSD17B4, HSP90AA1, HSP90AB1, HSP90B1, HSPA12A, HSPA1B, HSPA5, HSPA6, HSPA8, HSPA9, HSPB1, HSPD1, HTATSF1, HUWE1,
IARS1, IFI16, IGF2BP1, IGKV4-1, ILF2, ILF3, INTS1, INTS3, INTS6, INTS8, IPO5, IPO7, IPO9, IQCH, IQGAP1, ISG15, ITCH, ITPK1, KANSL1, KARS1, KCTD12, KDM1A, KHDRBS1, KHSRP, KIF11,
KIF21A, KIF2C, KIF4A, KNL1, KPNA2, KPNB1, LAD1, LARP4, LARS1, LAS1L, LDHA, LDHB, LENG9, LIMS1, LIN28A, LMNA, LMO7, LRPPRC, LRRC1, LRRC40, LRRC59, LRWD1, LSM2, LSM3, LSM6,
LSM7, MACF1, MAD1L1, MAGED4, MAGEE2, MAP1B, MAP2K4, MAP2K7, MAP4, MAP7, MARK2, MARS1, MATR3, MCM3, MCM5, MDN1, MED1, MED12, MED12L, MED16, MED4, MELK, MFAP2, MGME1, MIOS,
MOGS, MPG, MPP2, MPST, MRE11, MRM1, MRPS11, MRPS14, MRPS18B, MRPS18C, MRPS2, MRPS23, MRPS27, MRPS28, MRPS31, MRPS34, MRPS35, MRPS9, MSH2, MSH6, MSI2, MTA2, MTA3, MTDH, MTHFD1,
MTREX, MVP, MYBBP1A, MYCBP2, MYH10, MYH9, MYL12B, MYL6, MYO15B, NAA38, NACC1, NAT10, NBN, NCAPD2, NCAPH, NCBP1, NCBP2, NCOR1, NDC80, NELFB, NF1, NFKB2, NIBAN2, NIPBL, NOA1,
NONO, NOP14, NOP53, NPM1, NRF1, NRG1, NRIP2, NSF, NSUN2, NSUN5, NUCLEOLIN, NUDC, NUDCD1, NUDT21, NUF2, NUP107, NUP155, NUP188, NUP214, NUP42, NUP62, NUP88, NUP93, NUP98, NUSAP1,
ORC2, ORC3, OXSR1, P3H1, PABIR2, PABPN1, PAK4, PAN2, PARP1, PARVA, PARVB, PAXBP1, PCBP1, PCBP2, PCNT, PDLIM7, PELO, PFKM, PFKP, PHF5A, PHGDH, PICALM, PIK3CG, PKN2, PKP3,
PLEC, PLK1, PLRG1, PNN, PNO1, POLA1, POLA2, POLD1, POLD3, POLDIP3, POLR1C, POLR2A, POLR2B, POLR2C, POLR2E, POLR2G, POLR2H, POLR2I, POLR3A, POLR3B, POLR3D, POLR3E, POLR3H, PPFIA1, PPIE,
PPIL4, PPM1D, PPP1CA, PPP1R10, PPP1R8, PPP2R1A, PQBP1, PRCC, PRIM1, PRIM2, PRKD2, PRKD3, PRKDC, PRP4K, PRPF19, PRPF3, PRPF31, PRPF4, PRPF40A, PRPF6, PRPF8, PRRC2C, PSMC1, PSMC2, PSMC3,
PSMC4, PSMC5, PSMC6, PSMD1, PSMD11, PSMD12, PSMD13, PSMD2, PSMD3, PSPC1, PSTPIP2, PTBP1, PTBP2, PTBP3, PTCD3, PUF60, PUM1, QARS, RACGAP1, RAD18, RAD50, RAE1, RALY, RANBP2, RANGAP1,
RARS1, RARS2, RAVER1, RBBP4, RBBP5, RBBP7, RBM10, RBM14, RBM15, RBM17, RBM19, RBM25, RBM27, RBM39, RBM4, RBM45, RBM5, RBM7, RBM8A, RBMX, RCOR1, RECQL, RETN, RFC2, RFC3,
RFC4, RFC5, RFX1, RFX5, RIF1, RNASEH1, RNF130, RNF17, RNF32-DT, RNPS1, ROCK2, RPA1, RPA2, RPL13, RPL17, RPL19, RPL22, RPL23, RPL23A, RPL24, RPL26, RPL27A, RPL31, RPL32, RPL35,
RPL36A, RPL38, RPL5, RPL7A, RPL8, RPLP0, RPP38, RPS10, RPS11, RPS12, RPS13, RPS14, RPS15A, RPS17, RPS18, RPS2, RPS23, RPS24, RPS25, RPS26, RPS27, RPS28, RPS29, RPS3, RPS3A,
RPS4X, RPS6, RPS6KA4, RPS6KB2, RPS7, RPS8, RPS9, RRP12, RSL1D1, RTCA, RTCB, RTRAF, RUVBL1, RUVBL2, RXRB, S100A10, SAFB, SAFB2, SAP30BP, SART1, SCAF8, SCRIB, SCYL2, SEC23A, SEC24C,
SEC31B, SEH1L, SENP3, SEPTIN2, SEPTIN9, SERBP1, SETX, SF1, SF3A1, SF3A3, SF3B1, SF3B2, SF3B3, SF3B4, SF3B5, SFI1, SFPQ, SGPL1, SHC1, SHMT2, SHROOM3, SIN3A, SKIC8, SLC25A3, SLIRP,
SMARCA5, SMARCAD1, SMARCB1, SMARCC1, SMARCC2, SMARCD1, SMARCE1, SMC1A, SMC2, SMC3, SMC4, SMCHD1, SMN2, SMNDC1, SMU1, SMURF2, SNAPC4, SND1, SNRNP200, SNRNP40, SNRNP70, SNRPA, SNRPA1, SNRPB, SNRPB2,
SNRPC, SNRPD1, SNRPD2, SNRPD3, SNRPE, SNRPF, SNRPG, SNRPN, SNW1, SNX12, SNX2, SOX15, SPEN, SPTAN1, SPTBN1, SRBD1, SREK1, SRP14, SRP54, SRP68, SRP72, SRP9, SRPRB, SRRM1, SRRM2,
SRRT, SRSF1, SRSF11, SRSF2, SRSF3, SRSF4, SRSF5, SRSF6, SRSF7, SRSF9, SSB, SSUH2, STAB1, STAG2, STAT3, STAU1, STK24, STRAP, STRBP, SUB1, SUGP1, SUGT1, SUMO1, SUMO3, SUPT16H,
SUPT5H, SYMPK, SYNCRIP, TAF15, TAF5L, TANC2, TARDBP, TBL1XR1, TCERG1, TCP1, TFAM, TFB2M, TFIP11, THAP1, THRAP3, TIAL1, TJP1, TJP2, TLN1, TLN2, TMOD3, TMPO, TNFAIP2, TNPO1, TOX4,
TP53, TPM3, TPR, TPX2, TRA2B, TRAP1, TRIM21, TRIM25, TRIM28, TRIM29, TRIP13, TRIR, TRMT112, TRMT1L, TRMT6, TRMT61A, TRRAP, TRUB1, TSG101, TSLIG3B, TTC33, TUBA1C, TUBA4A, TUBB, TUBB4B,
TUBG1, TUBGCP2, TUBGCP3, TUBGCP4, TUFM, TUT4, TWF1, U2AF1, U2AF2, U2SURP, UBA5, UBC, UBE2M, UBE2N, UBE2S, UBL4A, UBN1, UCHL5, UFD1, UMPS, UNC45A, UPF1, UPF2, USO1, USP10,
USP24, USP39, USP45, VIM, VPS33A, VPS33B, VPS36, VPS51, WBP11, WBP4, WDR18, WDR24, WDR26, WDR33, WDR59, WDR75, WRNIP1, WWOX, XPO5, XRCC5, XRCC6, XRN2, YARS2, YBX1, YEATS4,
YLPM1, YTHDF3, YWHAE, ZBTB7C, ZC3H15, ZC3H18, ZC3HC1, ZFR, ZNF207, ZNF346, ZNF638
